OR5B3 (Homo sapiens): relations recorded in curated interaction databases

OR5B3 interacts with SMC1A (IntAct/BioGRID) [PMID 30021884].